Sjogren's syndrome
Caenorhabditis elegans, Alliance of Genome Resources disease annotations

An autoimmune disease that involves attack of immune cells which destroy the exocrine glands that produce tears and saliva.

Identifier: DOID:12894
Synonyms: Sicca Syndrome; Sjogren Syndrome; Sjögren syndrome; xerodermosteosis
Parent terms: is a autoimmune disease of exocrine system; is a dry eye syndrome; is a rheumatoid arthritis; is a Xerostomia
Evidence codes: IEA electronic annotation

Associated genes (19):
- K03B8.6 (uncharacterized protein): marker via orthology, IEA based on MMP9 (Hsa)
- nhr-23 (Nuclear hormone receptor family member nhr-23): implicated via orthology, IEA based on Rorc (Mmu)
- poml-2 (Arylesterase): marker via orthology, IEA based on PON1 (Hsa)
- Y38H6C.8 (C-type lectin domain-containing protein): marker via orthology, IEA based on REG1A (Hsa)
- zmp-5 (Peptidase metallopeptidase domain-containing protein): marker via orthology, IEA based on MMP3 (Hsa)
- ptpn-22 (Protein-tyrosine-phosphatase): implicated via orthology, IEA based on PTPN22 (Hsa)
- zmp-6 (Peptidase metallopeptidase domain-containing protein): marker via orthology, IEA based on MMP3 (Hsa)
- cyp-29A4 (Cytochrome P450): implicated via orthology, IEA based on Cyp19a1 (Mmu)
- dve-1 (Homeobox protein dve-1): implicated via orthology, IEA based on Satb1 (Mmu)
- sta-1 (Signal transducer and activator of transcription 1): implicated via orthology, IEA based on STAT4 (Hsa)
- poml-4 (Arylesterase): marker via orthology, IEA based on PON1 (Hsa)
- cah-3 (Putative carbonic anhydrase 3): implicated via orthology, IEA based on CA1 (Hsa), CA2 (Hsa)
- cah-5 (Putative carbonic anhydrase 5): implicated via orthology, IEA based on CA1 (Hsa), CA2 (Hsa)
- poml-3 (SMP-30/Gluconolactonase/LRE-like region domain-containing protein): marker via orthology, IEA based on PON1 (Hsa)
- hrpf-2 (RRM domain-containing protein): implicated via orthology, IEA based on HNRNPH1 (Hsa)
- mec-6 (Mechanosensory abnormality protein 6): marker via orthology, IEA based on PON1 (Hsa)
- T22C1.6 (Transport and Golgi organization protein 1 homolog): implicated via orthology, IEA based on TXLNA (Hsa)
- cah-6 (Carbonic anhydrase): implicated via orthology, IEA based on CA1 (Hsa), CA2 (Hsa)
- clec-86 (C-type lectin domain-containing protein): marker via orthology, IEA based on REG1A (Hsa)
